# SMARCA2 (SWI/SNF related BAF chromatin remodeling complex subunit ATPase 2) (part 3 of 5)

Organism: Homo sapiens
Source: GTRD 20.06
Method: at least one ChIP-seq meta-cluster of the factor in the promoter, -1000 to +100 bp from the transcription start site

Bound genes, continued:
ENSG00000273047, ENSG00000273062, ENSG00000273066, ENSG00000273084, ENSG00000273106, ENSG00000273129, ENSG00000273154, ENSG00000273155, ENSG00000273184, ENSG00000273217, ENSG00000273269, ENSG00000273270, ENSG00000273299, ENSG00000273340, ENSG00000273341, ENSG00000273345, ENSG00000273432, ENSG00000273472, ENSG00000273571, ENSG00000273596, ENSG00000273654, ENSG00000273784, ENSG00000273796, ENSG00000273961, ENSG00000274086,
ENSG00000274121, ENSG00000274269, ENSG00000274322, ENSG00000274430, ENSG00000274500, ENSG00000274605, ENSG00000274755, ENSG00000274760, ENSG00000274798, ENSG00000274874, ENSG00000274919, ENSG00000274922, ENSG00000274934, ENSG00000274977, ENSG00000275069, ENSG00000275198, ENSG00000275294, ENSG00000275348, ENSG00000275387, ENSG00000275468, ENSG00000275559, ENSG00000275630, ENSG00000275645, ENSG00000275646, ENSG00000275674,
ENSG00000275784, ENSG00000275948, ENSG00000276089, ENSG00000276107, ENSG00000276116, ENSG00000276302, ENSG00000276496, ENSG00000276670, ENSG00000276678, ENSG00000276784, ENSG00000276991, ENSG00000277056, ENSG00000277072, ENSG00000277108, ENSG00000277112, ENSG00000277142, ENSG00000277427, ENSG00000277460, ENSG00000277466, ENSG00000277496, ENSG00000277502, ENSG00000277511, ENSG00000277524, ENSG00000277602, ENSG00000277653,
ENSG00000277782, ENSG00000277830, ENSG00000277859, ENSG00000277916, ENSG00000277967, ENSG00000277981, ENSG00000277986, ENSG00000278013, ENSG00000278050, ENSG00000278077, ENSG00000278144, ENSG00000278324, ENSG00000278334, ENSG00000278382, ENSG00000278388, ENSG00000278482, ENSG00000278863, ENSG00000278896, ENSG00000278922, ENSG00000278941, ENSG00000278977, ENSG00000278999, ENSG00000279004, ENSG00000279023, ENSG00000279048,
ENSG00000279075, ENSG00000279086, ENSG00000279140, ENSG00000279142, ENSG00000279161, ENSG00000279212, ENSG00000279227, ENSG00000279255, ENSG00000279257, ENSG00000279259, ENSG00000279275, ENSG00000279283, ENSG00000279304, ENSG00000279320, ENSG00000279322, ENSG00000279362, ENSG00000279393, ENSG00000279407, ENSG00000279423, ENSG00000279430, ENSG00000279446, ENSG00000279450, ENSG00000279488, ENSG00000279491, ENSG00000279498,
ENSG00000279539, ENSG00000279569, ENSG00000279584, ENSG00000279613, ENSG00000279650, ENSG00000279663, ENSG00000279673, ENSG00000279683, ENSG00000279686, ENSG00000279689, ENSG00000279691, ENSG00000279692, ENSG00000279708, ENSG00000279715, ENSG00000279742, ENSG00000279799, ENSG00000279840, ENSG00000279865, ENSG00000279879, ENSG00000279886, ENSG00000279901, ENSG00000279930, ENSG00000279964, ENSG00000279992, ENSG00000280032,
ENSG00000280040, ENSG00000280059, ENSG00000280060, ENSG00000280138, ENSG00000280152, ENSG00000280154, ENSG00000280155, ENSG00000280160, ENSG00000280161, ENSG00000280182, ENSG00000280187, ENSG00000280211, ENSG00000280212, ENSG00000280233, ENSG00000280302, ENSG00000280303, ENSG00000280304, ENSG00000280321, ENSG00000280326, ENSG00000280331, ENSG00000280367, ENSG00000280417, ENSG00000280426, ENSG00000280530, ENSG00000280571,
ENSG00000280603, ENSG00000280607, ENSG00000280671, ENSG00000280717, ENSG00000280893, ENSG00000280916, ENSG00000280987, ENSG00000281126, ENSG00000281162, ENSG00000281311, ENSG00000281348, ENSG00000281501, ENSG00000281808, ENSG00000282278, ENSG00000282413, ENSG00000282502, ENSG00000282527, ENSG00000282682, ENSG00000282827, ENSG00000282988, ENSG00000282989, ENSG00000282996, ENSG00000283023, ENSG00000283143, ENSG00000283147,
ENSG00000283151, ENSG00000283156, ENSG00000283208, ENSG00000283234, ENSG00000283299, ENSG00000283321, ENSG00000283352, ENSG00000283355, ENSG00000283402, ENSG00000283411, ENSG00000283430, ENSG00000283485, ENSG00000283549, ENSG00000283563, ENSG00000283580, ENSG00000283590, ENSG00000283618, ENSG00000283635, ENTPD1-AS1, ENTPD2, ENTPD3-AS1, ENTPD4, ENTPD6, ENTPD7, ENTPD8,
ENTR1, ENTREP3, ENY2, EOGT, EOMES, EP300, EP300-AS1, EP400, EPAS1, EPB41L1, EPB41L2, EPB41L4A, EPB41L4A-DT, EPB41L5, EPC1, EPC1-AS1, EPC2, EPCAM, EPCIP-AS1, EPDR1, EPG5, EPHA1, EPHA2, EPHA4, EPHB3,
EPHB4, EPHB6, EPHX2, EPM2A, EPM2A-DT, EPM2AIP1, EPN1, EPPK1, EPRS1, EPS15, EPS15L1, EPS8, EPS8L2, EPSTI1, ERAP1, ERBB2, ERBIN, ERC1, ERCC1, ERCC3, ERCC4, ERCC6, ERCC6L2, ERCC6L2-AS1, ERCC8,
ERF, ERFE, ERG, ERG28, ERGIC1, ERGIC3, ERI1, ERI3, ERICH1, ERICH6, ERICH6-AS1, ERLEC1, ERLIN1, ERLIN2, ERMARD, ERMN, ERMP1, ERO1A, ERP29, ERP44, ERRFI1, ERVK3-1, ESAM, ESAM-AS1, ESCO1,
ESD, ESF1, ESR1, ESR2, ESRP2, ESRRA, ESYT2, ESYT3, ETAA1, ETFB, ETFDH, ETFRF1, ETHE1, ETNK1, ETNK1-DT, ETNPPL, ETS1, ETS1-AS1, ETS2, ETV1, ETV2, ETV3, ETV4, ETV5, ETV6,
EVA1A, EVA1A-AS, EVA1C, EVI2B, EVI5, EVL, EWSR1, EXD1, EXD2, EXD3, EXO5, EXOC1, EXOC3, EXOC3L4, EXOC5, EXOC6, EXOC7, EXOC8, EXOG, EXOSC1, EXOSC2, EXOSC3, EXOSC4, EXOSC6, EXOSC7,
EXOSC8, EXOSC9, EXT2, EXTL2, EXTL3, EXTL3-AS1, EYA1, EYA3, EYS, EZH1, EZH2, EZR, F11R, F2R, F2RL1, F3, F7, F8, FAABTP, FAAH, FAAP100, FAAP20, FABP3, FABP4, FABP5,
FABP5P3, FABP7, FADS1, FADS2, FADS6, FAF1, FAF2, FAHD2A, FAIM, FAM107A, FAM107B, FAM110A, FAM110B, FAM110C, FAM111A, FAM111A-DT, FAM114A2, FAM117A, FAM117B, FAM120A, FAM120AOS, FAM120B, FAM120C, FAM131A, FAM131B-AS2,
FAM133B, FAM135A, FAM135A-AS1, FAM13A, FAM13B, FAM13C, FAM149A, FAM151B, FAM151B-DT, FAM161A, FAM161B, FAM168A, FAM168B, FAM169A, FAM171B, FAM174C, FAM184A, FAM187A, FAM193A, FAM193B, FAM204A, FAM20C, FAM216A, FAM217B, FAM219B,
FAM220A, FAM221B, FAM222A, FAM222A-AS1, FAM222B, FAM227B, FAM234A, FAM240C, FAM25A, FAM3B, FAM3C, FAM43A, FAM47E, FAM47E-STBD1, FAM50A, FAM53A, FAM53B, FAM66B, FAM76A, FAM76B, FAM81A, FAM81B, FAM86B3P, FAM86DP, FAM86EP,
FAM86GP, FAM86HP, FAM86JP, FAM89A, FAM90A10P, FAM91A1, FAN1, FANCA, FANCD2, FANCL, FANK1, FANK1-AS1, FAP, FARP1, FARP2, FARS2, FARS2-AS1, FAS, FASN, FASTK, FASTKD1, FASTKD3, FASTKD4, FASTKD5, FAT1,
FAUP4, FAXC, FAXDC2, FBF1, FBH1, FBLL1, FBLN1, FBN1, FBN1-DT, FBN2, FBN3, FBRS, FBRSL1, FBXL12, FBXL13, FBXL15, FBXL17, FBXL18, FBXL19, FBXL19-AS1, FBXL2, FBXL20, FBXL3, FBXL5, FBXL6,
FBXL8, FBXO10, FBXO11, FBXO16, FBXO17, FBXO2, FBXO22, FBXO24, FBXO25, FBXO27, FBXO28, FBXO3, FBXO30, FBXO31, FBXO33, FBXO34, FBXO34-AS1, FBXO36, FBXO38, FBXO4, FBXO41, FBXO42, FBXO43, FBXO44, FBXO45,
FBXO46, FBXO48, FBXO5, FBXO7, FBXW11, FBXW2, FBXW7, FBXW8, FCF1, FCF1P10, FCGRT, FCHO1, FCHO2, FCHSD2, FCMR, FCRLA, FCRLB, FCSK, FDFT1, FDPS, FDX1, FDX2, FDXACB1, FDXR, FECH,
FEM1C, FEN1, FER, FER1L4, FER1L6-AS1, FERMT1, FERMT2, FES, FEV, FEZ2, FEZF1-AS1, FFAR4, FGD4, FGF1, FGF11, FGF12-AS2, FGF14, FGF18, FGF8, FGFR1, FGFR1OP2, FGFR2, FGFR3, FGFR4, FGFRL1,
FGGY, FGL1, FH, FHAD1, FHAD1-AS1, FHDC1, FHIP1A, FHIP1A-DT, FHIP1B, FHL1, FHL1P1, FHL2, FHL3, FHOD1, FIBCD1, FIBIN, FIBP, FICD, FIG4, FIGN, FIGNL1, FIGNL2-DT, FILIP1, FILIP1L, FIP1L1,
FIS1, FITM2, FIZ1, FJX1, FKBP10, FKBP15, FKBP1A, FKBP1B, FKBP2, FKBP3, FKBP5, FKBP7, FKBP9, FKBPL, FKRP, FKTN, FKTN-AS1, FLACC1, FLCN, FLI1, FLII, FLJ13224, FLJ30679, FLJ33534, FLJ38576,
FLJ46284, FLNA, FLNB, FLNB-AS1, FLOT1, FLOT2, FLRT3, FLVCR1, FLVCR1-DT, FLYWCH2, FMC1, FMC1-LUC7L2, FMN1, FMNL1, FMNL2, FMNL3, FMO4, FMO5, FMO9P, FMR1, FMR1-AS1, FN1, FN3K, FNBP1, FNBP1L,
FNBP4, FNDC10, FNDC11, FNDC3A, FNDC3B, FNDC5, FNIP1, FNIP2, FNTA, FNTB, FOCAD, FOCAD-AS1, FOLH1, FOS, FOSL1, FOSL2, FOXA1, FOXA2, FOXA3, FOXC1, FOXD1, FOXD3, FOXD3-AS1, FOXE1, FOXJ1,
FOXJ2, FOXJ3, FOXK1, FOXK2, FOXL1, FOXM1, FOXN2, FOXN3, FOXN3-AS1, FOXO3, FOXO4, FOXP1, FOXP2, FOXP4, FOXP4-AS1, FOXQ1, FOXRED2, FPGS, FPGT, FPGT-TNNI3K, FRA10AC1, FRAS1, FRAT2, FREM1, FREM2,
FRG1, FRG1-DT, FRG1BP, FRG1CP, FRG1HP, FRMD3, FRMD4A, FRMD5, FRMD6, FRMD6-AS1, FRMD7, FRMD8, FRRS1, FRS2, FRS3, FRY, FSAF1, FSBP, FSCN1, FSCN2, FSD1, FSD1L, FSIP1, FST, FSTL1,
FSTL3, FTH1, FTL, FTO, FTSJ3, FUBP1, FUCA1, FUNDC2, FUOM, FURIN, FUS, FUT4, FUT6, FUT8, FUZ, FXN, FXR1, FXYD2, FXYD5, FXYD7, FYN, FYRD1, FYTTD1, FZD1, FZD2,
FZD3, FZD4, FZD4-DT, FZD5, FZD6, FZD8, G2E3, G3BP1, G3BP2, G6PC3, G6PD, GAA, GAB1, GAB2, GABARAP, GABARAPL1, GABARAPL2, GABBR1, GABPA, GABPB1, GABPB2, GABRD, GABRR1, GAD1, GADD45A,
GADD45B, GADD45G, GADD45GIP1, GAK, GAL3ST1, GALE, GALK1, GALK2, GALM, GALNT10, GALNT12, GALNT15, GALNT4, GALNT7, GALNT7-DT, GALT, GAMT, GAN, GANC, GAPDH, GAPVD1, GAR1, GAR1-DT, GAREM1, GARNL3,
GARRE1, GARS1, GART, GAS1, GAS1RR, GAS2, GAS2L1, GAS2L3, GAS5, GAS7, GASK1B, GASK1B-AS1, GATA2, GATA3, GATA3-AS1, GATA5, GATA6, GATA6-AS1, GATAD2A, GATAD2B, GATB, GATD1, GATD1-DT, GATM, GBA1,
GBA2, GBE1, GBF1, GBP1, GBP5, GBX2, GBX2-AS1, GCA, GCAT, GCC2, GCC2-AS1, GCDH, GCFC2, GCGR, GCH1, GCHFR, GCK, GCLC, GCLM, GCN1, GCNT1, GCNT2, GCNT2P1, GDA, GDAP1,
GDE1, GDF15, GDF5, GDF7, GDI2, GDPD4, GDPD5, GDPGP1, GEM, GEMIN2, GEMIN4, GEMIN6, GEMIN7, GEMIN8, GET1, GET3, GET4, GFAP, GFER, GFI1, GFI1B, GFM2, GFOD1, GFOD2, GFPT1,
GFPT2, GFRA2, GFUS, GGA1, GGA3, GGACT, GGCX, GGH, GGN, GGNBP2, GGPS1, GGT6, GGT7, GHR, GHRLOS, GID8, GIHCG, GIN1, GINM1, GINS2, GINS3, GINS4, GIPC1, GIT1, GIT2,
GJA1, GJA3, GJB3, GJC2, GJD2, GJD2-DT, GK, GK5, GKAP1, GLB1, GLB1L, GLCCI1, GLCE, GLDC, GLI1, GLI3, GLI4, GLIPR1, GLIPR1L1, GLIPR2, GLIS1, GLIS3, GLMP, GLRX, GLRX2,
GLRX3, GLRX5, GLS, GLT8D1, GLT8D2, GLTP, GLUD1, GLUD1P2, GLUD1P3, GLUL, GLYCTK, GLYR1, GMDS, GMDS-DT, GMEB1, GMEB2, GMFB, GMIP, GMNC, GMNN, GMPPB, GMPR2, GMPS, GNA11, GNA12,
GNA13, GNAI1, GNAI2, GNAL, GNAO1, GNAO1-DT, GNAS, GNAS-AS1, GNAZ, GNB1L, GNB2, GNB4, GNB5, GNE, GNG11, GNG12, GNG12-AS1, GNG2, GNG4, GNL1, GNPAT, GNPDA2, GNPNAT1, GNRHR2, GNS,
GOLGA1, GOLGA2, GOLGA3, GOLGA7, GOLGA8B, GOLIM4, GOLM2, GON7, GOPC, GORAB-AS1, GORASP1, GORASP2, GOSR1, GOSR2, GOT1, GOT1-DT, GOT2, GP1BB, GPAA1, GPALPP1, GPANK1, GPAT3, GPAT4, GPATCH11, GPATCH2,
GPATCH3, GPATCH4, GPBP1, GPBP1L1, GPC1, GPC5, GPC6, GPCPD1, GPD2, GPER1, GPHN, GPHRA, GPHRB, GPI, GPLD1, GPN1, GPN2, GPN3, GPNMB, GPR107, GPR108, GPR137, GPR137B, GPR137C, GPR141,
GPR155, GPR156, GPR157, GPR160, GPR17, GPR176, GPR176-DT, GPR183, GPR199P, GPR3, GPR39, GPR6, GPR63, GPRC5A, GPRC5C, GPRC5D-AS1, GPRIN1, GPS1, GPS2, GPSM2, GPSM3, GPT, GPT2, GPX1, GPX3,
GPX4, GPX8, GRAMD1A, GRAMD1B, GRAMD2B, GRB14, GRB2, GRB7, GREB1, GREB1L, GREB1L-DT, GRHL1, GRHL2, GRHL3, GRHPR, GRIA1, GRIA2, GRID1, GRID1-AS2, GRID2IP, GRIK1-AS3, GRIN1, GRIN2A, GRIN3B, GRINA,
GRIP1, GRIPAP1, GRK3, GRK3-AS1, GRK4, GRK5, GRK6, GRM1, GRM8, GRPEL1, GRPEL2, GRSF1, GRTP1, GRWD1, GS1-24F4.2, GSAP, GSDMC, GSDMD, GSDME, GSE1, GSE1-AS1, GSEC, GSK3A, GSK3B, GSK3B-DT,
GSKIP, GSN, GSN-AS1, GSPT1, GSR, GSS, GSTA4, GSTCD, GSTM2, GSTO1, GSTP1, GSTZ1, GTF2A1, GTF2A1-AS1, GTF2A2, GTF2B, GTF2E2, GTF2F2, GTF2H1, GTF2H2C, GTF2H3, GTF2H4, GTF2I, GTF2IP12, GTF3A,
GTF3C1, GTF3C2, GTF3C2-AS2, GTF3C3, GTF3C5, GTPBP1, GTPBP2, GTPBP3, GTPBP4, GTPBP6, GTPBP8, GTSE1-DT, GUCD1, GUCY1A2, GUF1, GUK1, GUSB, GUSBP11, GUSBP2, GVQW3, GXYLT1, GXYLT2, GYG1, GYS1, GZF1,
H1-10, H1-2, H1-5, H1-9P, H2AC10P, H2AC11, H2AC13, H2AC15, H2AC16, H2AC17, H2AC20, H2AC21, H2AC25, H2AC4, H2AC6, H2AC7, H2AC8, H2AZ2, H2AZ2-DT, H2BC11, H2BC13, H2BC15, H2BC20P, H2BC21, H2BC26,
H2BC3, H2BC4, H2BC5, H2BC7, H2BC8, H3-3A, H3-3B, H3C12, H3C6, H3C7, H3C9P, H4C1, H4C11, H4C13, H4C16, H4C3, H6PD, HAAO, HABP2, HABP4, HACD1, HACD2, HACD3, HACE1, HACL2,
HADHA, HADHB, HAGHL, HAGLR, HAPSTR1, HAR1B, HARBI1, HARS1, HARS2, HAS3, HASPIN, HAT1, HAUS1, HAUS2, HAUS4, HAUS5, HAUS5-DT, HAUS8, HAX1, HBEGF, HBM, HBP1, HBS1L, HBZ, HCFC2,
HCG15, HCG18, HCG20, HCG25, HCG27, HCG4P8, HCG9, HCN1, HCN2, HCN3, HDAC1, HDAC10, HDAC11, HDAC2, HDAC3, HDAC4, HDAC4-AS1, HDAC5, HDAC7, HDAC9, HDDC2, HDDC3, HDGF, HDGFL3, HDHD3,
HDLBP, HEATR1, HEATR3, HEATR5A, HEATR5A-DT, HEATR5B, HEATR6, HEBP1, HEBP2, HECA, HECTD1, HECTD2, HECTD4, HECW1, HECW1-IT1, HECW2, HECW2-AS1, HEG1, HELLS, HELT, HELZ, HELZ2, HEMK1, HEMK2, HERC1,
HERC3, HERC4, HERC5, HERC6, HERPUD1, HERPUD2, HERPUD2-AS1, HES1, HES4, HES6, HEXA, HEXB, HEXD, HEXIM1, HEXIM2, HEXIM2-AS2, HEY2, HEY2-AS1, HFE, HFM1, HGD, HGFAC, HGS, HGSNAT, HHAT,
HHEX, HHIP, HIBADH, HIBCH, HIC1, HID1, HIF1A, HIGD1A, HIGD2A, HILPDA, HILPDA-AS1, HINT2, HIP1, HIP1R, HIPK1, HIPK1-AS1, HIPK2, HIPK3, HIRA, HIST1H3B, HIST1H3C, HIST2H2AA3, HIST2H2AA4, HIVEP1, HIVEP2,
HIVEP3, HK1, HK2, HK2-DT, HLA-DMA, HLA-L, HLCS, HLF, HLFP1, HLTF, HLX, HLX-AS1, HM13, HM13-AS1, HM13-IT1, HMBOX1, HMBS, HMCES, HMCN2, HMG20A, HMG20B, HMGA1, HMGA2, HMGB1, HMGB2,
HMGB3P22, HMGB3P31, HMGCL, HMGCR, HMGCS1, HMGN1, HMGN1P12, HMGN2, HMGN4, HMGXB4, HMMR, HNF1A, HNF1A-AS1, HNF4A, HNF4G, HNMT, HNRNPA0, HNRNPA1, HNRNPA2B1, HNRNPA3P7, HNRNPAB, HNRNPC, HNRNPD, HNRNPDL, HNRNPF,
HNRNPH1, HNRNPH3, HNRNPK, HNRNPL, HNRNPLL, HNRNPR, HNRNPU, HNRNPUL1, HNRNPUL2-BSCL2, HOMER1, HOMER2, HOMER3, HOMEZ, HOOK1, HOOK3, HOXA-AS3, HOXA1, HOXA11, HOXA11-AS, HOXA3, HOXA4, HOXA5, HOXA6, HOXB-AS1, HOXB2,
HOXB3, HOXB5, HOXB6, HOXB8, HOXC12, HOXD1, HOXD11, HOXD8, HP1BP3, HPCA, HPCAL1, HPD, HPF1, HPN, HPRT1, HPS1, HPS4, HPS5, HR, HRAS, HRCT1, HRH1, HRH3, HRK, HROB,
HS1BP3, HS2ST1, HS3ST3A1, HS3ST4, HS3ST5, HS3ST6, HS6ST1, HSBP1, HSD11B1L, HSD17B1, HSD17B1-AS1, HSD17B12, HSD52, HSDL1, HSDL2, HSF1, HSF2, HSF2BP, HSF4, HSH2D, HSP90AA1, HSP90AB1, HSP90B1, HSPA12A, HSPA13,
HSPA14, HSPA1A, HSPA1B, HSPA1L, HSPA2, HSPA2-AS1, HSPA4, HSPA4L, HSPA5, HSPA5-DT, HSPA6, HSPA8, HSPA9, HSPB1, HSPB6, HSPB7, HSPB9, HSPBAP1, HSPD1, HSPE1, HSPE1-MOB4, HSPG2, HTD2, HTR1A, HTR1D,
HTR2A, HTR3D, HTR5A, HTR5BP, HTR7P1, HTRA2, HTT, HUNK, HYAL2, HYAL3, HYCC1, HYCC2, HYI, HYI-AS1, HYKK, HYOU1, HYPK, IAH1, IARS1, IBA57, IBA57-DT, IBTK, ICA1L, ICAM1, ICAM3,
ICAM4-AS1, ICAM5, ICE1, ICE2, ID1, ID2, ID2-AS1, ID3, ID4, IDE, IDH1, IDH1-AS1, IDH3B, IDI1, IDI2-AS1, IDNK, IDO1, IDUA, IER2, IER5L, IFI16, IFI27L1, IFI35, IFI44, IFI44L,
IFI6, IFIT1, IFIT2, IFIT3, IFITM10, IFITM3, IFNAR1, IFNAR2, IFNGR1, IFNGR2, IFNLR1, IFRD1, IFRD2, IFT122, IFT140, IFT22, IFT25, IFT46, IFT52, IFT56, IFT74, IFT74-AS1, IFT80, IFT88, IGDCC3,
IGF1R, IGF2, IGF2-AS, IGF2BP1, IGF2BP2, IGF2BP3, IGF2R, IGFBP1, IGFBP5, IGFBP6, IGFBP7, IGHMBP2, IGLVI-68, IGSF3, IHH, IK, IKBIP, IKBKB, IKBKB-DT, IKBKE, IKBKG, IKZF4, IKZF5, IL10RB, IL12A-AS1,
IL13RA1, IL15RA, IL17B, IL17C, IL17D, IL17RA, IL17RB, IL17RC, IL17RD, IL18R1, IL1R1, IL31RA, IL36G, IL4I1, IL4R, IL5, IL5RA, IL6, IL6R, IL6ST, IL6ST-DT, IL7R, ILF3, ILF3-DT, ILK,
ILKAP, ILRUN-AS1, IMMP1L, IMMP2L, IMMT, IMP3, IMPA1, IMPA2, IMPACT, IMPDH1, IMPDH2, INA, INAFM1, INAVA, INCA1, INF2, ING1, ING2, ING2-DT, ING3, ING4, ING5, INHA, INHBA, INHBE,
INKA1, INKA2, INKA2-AS1, INO80, INO80B, INO80B-WBP1, INO80C, INO80D, INPP1, INPP4B, INPP5A, INPP5B, INPP5D, INPP5F, INPP5K, INPPL1, INSIG2, INSR, INSYN2B, INTS1, INTS10, INTS11, INTS12, INTS13, INTS14,
INTS2, INTS3, INTS4, INTS6, INTS6-AS1, INTS7, INTS8, INTS9, INTU, INVS, IP6K1, IPMK, IPO11, IPO13, IPO4, IPO5, IPO7, IPO8, IPO9, IPO9-AS1, IPPK, IQCE, IQCH-AS1, IQCK, IQCN,
IQGAP2, IQGAP2-AS1, IQSEC1, IQSEC2, IQSEC3P3, IRAG1-AS1, IRAK1, IRAK2, IRAK4, IREB2, IRF1, IRF2, IRF2-DT, IRF2BP1, IRF2BP2, IRF2BPL, IRF4, IRF7, IRF8, IRF9, IRGQ, IRS1, IRX3, IRX5, ISCA1,
ISCA2, ISCU, ISG15, ISG20, ISG20L2, ISLR2, ISM1, ISM2, ISOC2, IST1, ISY1, ISY1-RAB43, ISYNA1, ITFG2, ITFG2-AS1, ITGA1, ITGA2, ITGA5, ITGA6, ITGA7, ITGA9-AS1, ITGAE, ITGAV, ITGB1, ITGB1-DT,
ITGB1BP1, ITGB3BP, ITGB4, ITGB5, ITGB8, ITIH4, ITIH5, ITK, ITM2B, ITM2C, ITPA, ITPKA, ITPR1-DT, ITPR2, ITPR3, ITPRID2, ITPRIP, ITPRIPL1, ITSN1, ITSN2, IVD, IVNS1ABP, IWS1, IZUMO4, JADE1,
JADE2, JAG1, JAGN1, JAK2, JAK3, JAKMIP1-DT, JAKMIP2, JAKMIP2-AS1, JARID2, JARID2-AS1, JKAMP, JMJD1C, JMJD4, JMJD6, JMJD7, JMJD7-PLA2G4B, JOSD1, JPH1, JPH2, JPT1, JPX, JRK, JRKL, JSRP1, JTB,
JTB-DT, JUN, JUNB, JUND, JUP, KALRN, KANK1, KANK2, KANK3, KANSL1, KANSL1-AS1, KANSL1L, KANSL2, KANSL3, KARS1, KAT14, KAT2A, KAT2B, KAT5, KAT6A, KAT6B, KAT7, KAT8, KATNA1, KATNAL1,
KATNAL2, KATNB1, KATNBL1P5, KATNIP, KAZALD1, KAZALD1-DT, KAZN, KBTBD11-OT1, KBTBD2, KBTBD3, KBTBD4, KBTBD6, KBTBD6-DT, KBTBD7, KBTBD8, KC877392.1, KCMF1, KCNAB2, KCNB1, KCNC1, KCNC2, KCND2, KCNG1, KCNG3, KCNH3,
KCNH6, KCNIP2, KCNIP2-AS1, KCNIP3, KCNJ5, KCNJ5-AS1, KCNK12, KCNK13, KCNK2, KCNK4-CATSPERZ, KCNMB4, KCNN2, KCNN3, KCNQ1OT1, KCNS2, KCNT1, KCNT2, KCTD10, KCTD11, KCTD12, KCTD13, KCTD14, KCTD15, KCTD17, KCTD18,
KCTD2, KCTD20, KCTD21, KCTD5, KCTD6, KCTD7, KCTD9, KDELR1, KDELR2, KDELR3, KDF1, KDM2A, KDM2B, KDM3A, KDM4C, KDM4D, KDM5A, KDM5B, KDM5C, KDM6A, KDM6B, KDM7A, KDM8, KDSR, KDSR-DT,
KEAP1, KGD4, KHDC4, KHNYN, KIAA0040, KIAA0232, KIAA0319, KIAA0319L, KIAA0408, KIAA0586, KIAA0825, KIAA0930, KIAA1143, KIAA1191, KIAA1217, KIAA1328, KIAA1586, KIAA1671, KIAA1958, KIAA2012, KIF11, KIF13A, KIF13B, KIF14, KIF15,
KIF17, KIF18A, KIF18B, KIF1A, KIF1B, KIF1C, KIF20B, KIF21A, KIF22, KIF23, KIF23-AS1, KIF25, KIF26A, KIF26B, KIF2A, KIF2C, KIF3A, KIF3B, KIF3C, KIF6, KIF7, KIF9, KIFAP3, KIFBP, KIFC1,
KIFC2, KIFC3, KIN, KITLG, KIZ, KLC1, KLC2, KLC4, KLF10, KLF11, KLF13, KLF15, KLF16, KLF2, KLF2-DT, KLF3, KLF4, KLF5, KLF6, KLF7, KLHDC10, KLHDC2, KLHDC3, KLHDC8B, KLHDC9,
KLHL17, KLHL18, KLHL21, KLHL22, KLHL24, KLHL27, KLHL28, KLHL36, KLHL4, KLHL41, KLHL5, KLHL6-AS1, KLHL7, KLHL8, KLHL9, KLK10, KLK6, KLKP1, KLLN, KLRK1, KMO, KMT2A, KMT2B, KMT2C, KMT2D,
KMT2E, KMT5A, KMT5B, KMT5C, KNSTRN, KNTC1, KPNA1, KPNA2, KPNA3, KPNA4, KPNA5, KPNA6, KPNB1, KPNB1-DT, KRABD2, KRABD4, KRAS, KREMEN2, KRI1, KRIT1, KRR1, KRT10, KRT10-AS1, KRT15, KRT17,
KRT18, KRT18P31, KRT18P55, KRT7, KRT8, KRT80, KRT87P, KRT8P12, KRTAP2-3, KRTAP3-1, KRTAP5-5, KRTAP5-AS1, KSR1, KSR2, KTN1, KTN1-AS1, KU-MEL-3, KXD1, KYAT1, L2HGDH, L3HYPDH, L3MBTL1, L3MBTL3, L3MBTL4, LACC1,
LACTB, LACTB2, LACTB2-AS1, LAD1, LAGE3, LAMA2, LAMA3, LAMA4, LAMA5, LAMA5-AS1, LAMB1, LAMB2, LAMB3, LAMC1, LAMC2, LAMP1, LAMP2, LAMP3, LAMTOR1, LAMTOR2, LAMTOR3, LAMTOR4, LAMTOR5-AS1, LANCL1, LANCL2,
LAPTM4A, LAPTM4B, LARGE1, LARGE1-AS1, LARGE2, LARP1, LARP1B, LARP4, LARP4B, LARP4B-DT, LARP6, LARP7, LARS1, LARS2, LASP1, LAT, LAT2, LATS1, LATS2, LBH, LBR, LBX2, LBX2-AS1, LCA5, LCA5L,
LCAT, LCDR, LCE1E, LCK, LCLAT1, LCMT1, LCMT1-AS1, LCN8, LCOR, LCORL, LCTL, LDAH, LDB1, LDB2, LDC1P, LDHA, LDHB, LDHD, LDLR, LDLRAD3, LDLRAD4, LEF1, LEF1-AS1, LEFTY3P, LEKR1,
LEMD1, LEMD1-AS1, LEMD1-DT, LEMD2, LENG1, LENG8, LENG8-AS1, LENG9, LEPROTL1, LETM1, LETM2, LETMD1, LFNG, LGALS1, LGALS3, LGALS3BP, LGALS7B, LGALS8, LGALSL, LGI4, LGMN, LGR4, LGR6, LHB, LHCGR,
LHFPL1, LHFPL5, LHFPL6, LHPP, LHX1, LHX1-DT, LHX2, LHX3, LHX4, LHX6, LIAS, LIFR, LIFR-AS1, LIG1, LIG3, LIG4, LIMA1, LIMCH1, LIMD1, LIME1, LIMK1, LIMK2, LIMS1, LIMS1-AS1, LIMS2,
LIN28B-AS1, LIN52, LIN54, LIN7B, LIN7C, LIN9, LINC-PINT, LINC00112, LINC00173, LINC00184, LINC00240, LINC00316, LINC00347, LINC00426, LINC00427, LINC00460, LINC00472, LINC00473, LINC00479, LINC00552, LINC00574, LINC00578, LINC00601, LINC00652, LINC00667,
LINC00670, LINC00680, LINC00685, LINC00690, LINC00703, LINC00706, LINC00707, LINC00838, LINC00853, LINC00857, LINC00862, LINC00863, LINC00869, LINC00870, LINC00877, LINC00881, LINC00886, LINC00908, LINC00922, LINC00924, LINC00933, LINC00943, LINC00970, LINC00973, LINC01010,
LINC01011, LINC01012, LINC01013, LINC01089, LINC01091, LINC01108, LINC01109, LINC01111, LINC01124, LINC01126, LINC01132, LINC01134, LINC01139, LINC01140, LINC01191, LINC01260, LINC01270, LINC01271, LINC01273, LINC01275, LINC01303, LINC01322, LINC01336, LINC01348, LINC01350,
LINC01354, LINC01359, LINC01363, LINC01392, LINC01410, LINC01411, LINC01426, LINC01431, LINC01460, LINC01495, LINC01503, LINC01508, LINC01513, LINC01547, LINC01550, LINC01558, LINC01563, LINC01567, LINC01569, LINC01605, LINC01611, LINC01619, LINC01623, LINC01625, LINC01635,
LINC01638, LINC01686, LINC01703, LINC01708, LINC01716, LINC01730, LINC01739, LINC01770, LINC01776, LINC01778, LINC01779, LINC01812, LINC01817, LINC01823, LINC01829, LINC01833, LINC01844, LINC01852, LINC01870, LINC01902, LINC01910, LINC01914, LINC01929, LINC01931, LINC01944,
LINC01960, LINC01962, LINC01970, LINC01979, LINC02015, LINC02018, LINC02026, LINC02028, LINC02029, LINC02039, LINC02044, LINC02066, LINC02098, LINC02104, LINC02126, LINC02139, LINC02166, LINC02168, LINC02172, LINC02174, LINC02202, LINC02205, LINC02210, LINC02223, LINC02226,
LINC02249, LINC02261, LINC02265, LINC02268, LINC02274, LINC02280, LINC02288, LINC02323, LINC02352, LINC02356, LINC02393, LINC02418, LINC02453, LINC02458, LINC02504, LINC02509, LINC02518, LINC02532, LINC02539, LINC02541, LINC02552, LINC02569, LINC02572, LINC02593, LINC02608,
LINC02609, LINC02614, LINC02615, LINC02643, LINC02685, LINC02693, LINC02706, LINC02709, LINC02711, LINC02722, LINC02731, LINC02739, LINC02749, LINC02762, LINC02777, LINC02789, LINC02790, LINC02798, LINC02815, LINC02843, LINC02845, LINC02846, LINC02863, LINC02872, LINC02873,
LINC02875, LINC02880, LINC02889, LINC02901, LINC02909, LINC02930, LINC02971, LINC02980, LINC02983, LINC02984, LINC03007, LINC03009, LINC03017, LINC03018, LINC03033, LINC03126, LINC03143, LINC03146, LINC03235, LINGO1, LINS1, LIPA, LIPG, LIPT1, LIPT2,
LIPT2-AS1, LITATS1, LLGL2, LLPH-DT, LMAN1, LMAN2, LMBR1, LMBR1L, LMBRD2, LMCD1, LMF1, LMLN, LMNA, LMNB1, LMNB1-DT, LMNB2, LMNTD1, LMO4, LMO7, LMO7-AS1, LMOD1, LNC-LBCS, LNCATV, LNCMB2, LNCOC1,
LNCOG, LNCTAM34A, LNPEP, LNPK, LNX1, LNX2, LOC100130268, LOC100130612, LOC100131496, LOC100287808, LOC100289230, LOC100419685, LOC100419928, LOC100422399, LOC100422587, LOC100505942, LOC100506235, LOC100507250, LOC100652758, LOC100996437, LOC101926907, LOC101927018, LOC101927269, LOC101927495, LOC101927588,
LOC101927608, LOC101927609, LOC101927661, LOC101927687, LOC101927702, LOC101927896, LOC101927993, LOC101928008, LOC101928053, LOC101928093, LOC101928188, LOC101928450, LOC101928516, LOC101928782, LOC101928796, LOC101928819, LOC101928893, LOC101928894, LOC101929268, LOC101929270, LOC101929470, LOC101929488, LOC101929494, LOC101929566, LOC101929609,
LOC101929657, LOC102467226, LOC102546299, LOC102723324, LOC102723834, LOC102724087, LOC102724434, LOC102724849, LOC105369147, LOC105369167, LOC105369187, LOC105369558, LOC105369728, LOC105369885, LOC105369908, LOC105370047, LOC105370103, LOC105370185, LOC105370532, LOC105370670, LOC105370777, LOC105370941, LOC105370947, LOC105371062, LOC105371083,
LOC105371757, LOC105371773, LOC105371956, LOC105372165, LOC105372253, LOC105372295, LOC105372430, LOC105372480, LOC105372988, LOC105373418, LOC105373496, LOC105373888, LOC105373974, LOC105374780, LOC105374796, LOC105374971, LOC105375861, LOC105375924, LOC105375992, LOC105376060, LOC105376588, LOC105377858, LOC105378066, LOC105378482, LOC105378933,
LOC105379109, LOC105379340, LOC107984643, LOC107984948, LOC107985020, LOC107986277, LOC107986951, LOC110467522, LOC112268270, LOC112268411, LOC115308161, LOC122526780, LOC124900193, LOC124900212, LOC124900240, LOC124900256, LOC124900270, LOC124900275, LOC124900285, LOC124900306, LOC124900316, LOC124900339, LOC124900372, LOC124900414, LOC124900430,
LOC124900433, LOC124900439, LOC124900476, LOC124900518, LOC124900533, LOC124900562, LOC124900637, LOC124901020, LOC124901355, LOC124901405, LOC124902013, LOC124902062, LOC124902108, LOC124902280, LOC124902629, LOC124902752, LOC124902923, LOC124903031, LOC124903587, LOC124903629, LOC124903667, LOC124903852, LOC124904048, LOC124904072, LOC124904242,
LOC124904642, LOC124904686, LOC124904695, LOC124904721, LOC124904890, LOC124904917, LOC124905013, LOC124905119, LOC124905134, LOC124905716, LOC124906209, LOC124906712, LOC124907725, LOC124909401, LOC127814295, LOC388282, LOC389199, LOC400622, LOC401703, LOC613206, LOC643307, LOC645967, LOC646012, LOC729732, LOC730098,
LOH12CR2, LONP1, LONP2, LONRF1, LOX, LOXL1-AS1, LOXL2, LOXL2-AS1, LOXL4, LPAR1, LPAR3, LPAR6, LPCAT4, LPGAT1, LPGAT1-AS1, LPIN1, LPIN2, LPIN3, LPP, LPXN, LRATD1, LRATD2, LRBA, LRCH1, LRCH4,
LRFN3, LRIG2, LRIG2-DT, LRIG3, LRIG3-DT, LRP1-AS, LRP10, LRP11, LRP12, LRP1B, LRP2BP, LRP3, LRP4-AS1, LRP5, LRP6, LRP8, LRPPRC, LRR1, LRRC1, LRRC14, LRRC17, LRRC20, LRRC23, LRRC27, LRRC28,
LRRC3-DT, LRRC32, LRRC37A3, LRRC37A5P, LRRC37B, LRRC40, LRRC41, LRRC42, LRRC43, LRRC45, LRRC46, LRRC49, LRRC51, LRRC56, LRRC57, LRRC58, LRRC59, LRRC7, LRRC70, LRRC71, LRRC8A, LRRC8B, LRRC8C-DT, LRRC8D, LRRC9,
LRRFIP1, LRRFIP2, LRRIQ3, LRRK2, LRRN4CL, LRRTM3, LRSAM1, LRWD1, LSM1, LSM14A, LSM14B, LSM2, LSM3, LSM4, LSM5, LSM6, LSM7, LSM8, LSP1, LSR, LSS, LTA4H, LTAP1, LTB4R, LTBP1,
LTBP2, LTBP3, LTBP4, LTBR, LTC4S, LTN1, LTO1, LTV1, LUC7L, LUC7L2, LUC7L3, LUCAT1, LUM, LURAP1L-AS1, LUZP1, LY6D, LY6G5C, LY6K, LYNX1, LYPD1, LYPD6, LYPD6B, LYPLA1, LYPLAL1, LYPLAL1-DT,
LYRM2, LYRM4, LYRM9, LYSET, LYSMD3, LYSMD4, LYST, LZIC, LZTR1, LZTS2, MACC1-AS1, MACF1, MACIR, MACO1, MACROD1, MACROH2A1, MACROH2A2, MAD1L1, MAD2L1BP, MADCAM1, MADD, MAEA, MAF, MAF1, MAFB,
MAFF, MAFG, MAFK, MAGI1, MAGI3, MAGOH, MAGOH-DT, MAGOHB, MAHAC, MAIP1, MAK16, MAL2, MALAT1, MALRD1, MALSU1, MALT1, MALT1-AS1, MAMDC2-AS1, MAML2, MAML3, MAMSTR, MAN1A1, MAN1A2, MAN1B1, MAN1B1-DT
